Organism: Homo sapiens
Source: MSigDB 2026.2.Hs, GO biological process

Members (41):
IGFBP2 PDCD1LG2 BTN2A2 LILRB4 PPP3CA PRKAR1A SCRIB TNFSF9 HMGB1 PYCARD SLAMF1 LGALS9 IL12B IL18 AGER CLC RIPK3 IL2 EPO TMIGD2 IL12RB1 IL23A FOXP3 IGF2 ARG1
CRTAM IGF1 IL23R MIR30B IL2RA MIR181C MIR21 FADD CD274 HHLA2 LAPTM5 RC3H1 PRNP CD24 ICOSLG BTN3A1

Set: GOBP_ACTIVATED_T_CELL_PROLIFERATION
activated T cell proliferation
Exact source: GO:0050798
